Organism: Mus musculus
Source: MSigDB 2026.2.Mm, GO biological process

Members (14):
- Ahi1 (Abelson helper integration site 1)
- Alms1 (ALMS1, centrosome and basal body associated)
- Bbs4 (Bardet-Biedl syndrome 4)
- Bhlhe23 (basic helix-loop-helix family, member e23)
- Ccdc66 (coiled-coil domain containing 66)
- Cfh (complement component factor h)
- Naglu (alpha-N-acetylglucosaminidase (Sanfilippo disease IIIB))
- Nrl (neural retina leucine zipper gene)
- Ntrk2 (neurotrophic tyrosine kinase, receptor, type 2)
- Rorb (RAR-related orphan receptor beta)
- Rp1 (retinitis pigmentosa 1 (human))
- Samd11 (sterile alpha motif domain containing 11)
- Samd7 (sterile alpha motif domain containing 7)
- Trpm1 (transient receptor potential cation channel, subfamily M, member 1)

Gene set: GOBP_RETINAL_ROD_CELL_DEVELOPMENT
retinal rod cell development
Exact source: GO:0046548
